Organism: Schizosaccharomyces pombe
Source: Gene Ontology annotations
Aspect: biological process
Evidence codes: IEA electronic annotation; ISS sequence or structural similarity

Genes annotated directly (4):
- met11 (methylenetetrahydrofolate reductase Met11): involved in, IEA
- met9 (methylenetetrahydrofolate reductase Met9): involved in, IEA
- sam1 (S-adenosylmethionine synthetase): involved in, IEA
- thr1 (homoserine kinase): involved in, ISS

Further genes annotated to more specific terms (15):
hom3 SPOM_SPAC9.06C mta1 mri1 SPOM_SPBC12C2.03C mde1 met6 adi1 SPOM_SPBC8D2.18C SPOM_SPAC1783.01 met26 SPOM_SPAC57A7.07C hom6 met17 utr4

GO term: L-methionine metabolic process
The chemical reactions and pathways involving L-methionine (2-amino-4-(methylthio)butanoic acid), a sulfur-containing, essential amino acid found in peptide linkage in proteins.
Identifier: GO:0006555
Synonyms: methionine metabolism
Parent terms: is a sulfur amino acid metabolic process; is a proteinogenic amino acid metabolic process
Child terms with annotated genes: L-methionine cycle (7); L-methionine biosynthetic process (10)
